Organism: Homo sapiens
Source: singleCellBase
Tissue: Thymus

Markers, PMID 31604687 (5):
KRT19, KRT17, KRT5, KRT8, EPCAM

Cell type: Epithelial cells, Thymus
Papers: Single-Cell RNA Sequencing Resolves Spatiotemporal Development of Pre-thymic Lymphoid Progenitors and Thymus Organogenesis in Human Embryos
